LAMTOR2 (Homo sapiens): relations recorded in MSigDB transcription factor motif sets

LAMTOR2 has its expression controlled by TAL1; TCF3; TCF4; TFDP1.